Charcot-Marie-Tooth disease type 2B2
Xenopus laevis, Alliance of Genome Resources disease annotations

A Charcot-Marie-Tooth disease type 2 that has material basis in homozygous mutation in the MED25 gene.

Identifier: DOID:0110179
Synonyms: ARCMT2B; AR-CMT2B2; Autosomal recessive axonal CMT4C3; Charcot-Marie-Tooth disease, axonal, autosomal recessive, B2; CHARCOT-MARIE-TOOTH DISEASE, AXONAL, AUTOSOMAL RECESSIVE, TYPE 2B2; Charcot-Marie-Tooth Disease, Axonal, Autosomal Recessive, Type B2
Parent terms: is a Charcot-Marie-Tooth disease type 2; is a autosomal recessive disease
Evidence codes: IEA electronic annotation

Associated genes (1):
- pnkp.S (polynucleotide kinase 3'-phosphatase S homeolog): implicated via orthology, IEA based on PNKP (Hsa)
